Organism: Homo sapiens
Source: Enrichr library Rummagene signatures
Set type: gene sets mined from supplementary tables of open-access papers
Resource: https://rummagene.com/

Labelled up (546):
A2M, ABHD12, ABHD2, ABO, ACO2, ACSL4, ADAM10, ADAM2, ADGRG6, ADGRL2, ADPGK, AFDN, AGPAT1, AGRN, AGT, AHI1, AIFM2, ALMS1, AMY1A, AMY1B, AMY1C, AMY2A, AMY2B, ANGPTL4, ANK3,
ANKRD17, ANKS1A, ANO6, ANPEP, APMAP, APOA1, APOA4, APOB, APOBR, APPL2, AQP5, ARCN1, ARFGEF3, ARHGAP20, ARHGDIB, ARL4A, ARPC3, ARSA, ATM, ATP11A, ATP1A1, ATP1A2, ATP1A3, ATP5F1A, ATP5F1B,
ATP5ME, ATP6AP1, ATP6AP2, ATP6V0C, AXIN2, B2M, B3GALT4, B3GAT3, B4GALNT3, B4GALT1, B4GALT4, B4GAT1, BAIAP2, BCAS1, BCL9L, BGN, BLTP1, BMP1, BORA, BRD3, C1GALT1C1, C1QA, C1S, C3, C4A,
C4B, C4B_2, C5, C7, C8G, C9, CALR, CAMK2D, CANX, CAPN6, CCDC170, CCDC68, CCDC9, CCN1, CCT3, CD2AP, CD5L, CD80, CDC5L, CDH1, CDH7, CDHR1, CFAP92, CFB, CFH,
CGNL1, CHI3L1, CHID1, CHPF, CHPF2, CHRDL2, CHST14, CLDN3, CLDN8, CLIC1, CLU, CNOT1, CNP, COBLL1, COL11A2, COL14A1, COL15A1, COL27A1, COL3A1, COL4A2, COL5A1, COL6A3, COLGALT1, COPA, COPB1,
COPS8, CORO1A, CPB2, CPS1, CPT1B, CREG1, CRISPLD1, CRISPLD2, CRP, CRTAC1, CRTAP, CSE1L, CSNK2A1, CSNK2A3, CTBP1, CTNNA1, CTNNA2, CTPS1, CTSA, CTSD, CTSH, CTSS, CUBN, CXCL12, CYBRD1,
CYFIP2, DAD1, DDOST, DDR1, DENND3, DHRS7B, DIP2B, DMBT1, DMRTC2, DNAH1, DNAJB11, DNAJB9, DNAJC3, DNMT3A, DOCK10, DPM3, DSC1, DUSP7, DYNC1LI1, EDEM2, EFCAB3, EFHD1, EHBP1L1, EMC3, ENTPD2,
EPHA10, EPHB3, EPN1, EPRS1, EPS8, EPS8L2, ERAP1, ERLEC1, EXT1, F2, FAM20A, FAM20C, FAT2, FBF1, FBXO45, FCGBP, FCGR2A, FCGR2B, FCGR2C, FCSK, FGA, FGB, FGD3, FGG, FGL2,
FHIP1B, FLYWCH1, FN1, FOLR2, FOLR3, FTH1, FTL, FUBP1, FUCA1, FUCA2, GALNT2, GALNT7, GANAB, GAPDHS, GATA6, GBA1, GBGT1, GC, GIMAP6, GLA, GLT8D1, GOLGA3, GON4L, GPC1, GPC4,
GPHN, GPN1, GPRC5C, GPX3, GRB2, GRN, GSK3A, GSN, GSTM1, GSTM5, H1-1, H1-2, H1-3, H1-4, H3-3A, H3-5, H3C13, H3C14, H3C15, H6PD, HBE1, HDAC10, HEPACAM, HERC4, HEXA,
HHIPL1, HHIPL2, HINT3, HIVEP1, HJV, HPX, HRG, HS3ST1, HSP90B1, HSP90B2P, HSPA13, HSPA4, HSPA4L, HSPA5, HSPD1, HSPG2, HTRA1, HUWE1, HYOU1, IARS1, IDO1, IGF2R, IGFALS, IGFN1, IGSF10,
IGSF8, INPP1, IPO7, IPO9, IRX1, ITGA6, ITGAM, ITGAV, ITGB1, ITGB2, ITGB6, ITIH4, ITPR3, JMJD8, KIAA1614, KIF23, KIF26A, KLHL13, KNG1, KRT1, LAMA1, LAMA3, LAMA4, LAMA5, LAMB1,
LAMB2, LAMC1, LBP, LCN2, LGALS1, LGALS2, LGR4, LGR6, LIPG, LRP1, LRP2, LRPPRC, LRRC32, LRRC47, LTF, MAGT1, MAN1A1, MAN1A2, MAN1B1, MAN2A1, MAN2A2, MAN2B1, MAP1A, MARCKS, MARK3,
MATN2, MATN3, MBTPS1, MDH2, MGA, MGAT1, MGAT2, MGP, MIA, MINPP1, MLEC, MROH2B, MRPL21, MSTN, MTHFD1, MTTP, MUC19, MYCBP2, MYF5, MYH3, MYO1D, MYO1F, NAALAD2, NAGLU, NATD1,
NCKAP1, NDUFS3, NEU1, NID1, NIN, NKX6-3, NME3, NR2F6, OAT, OLFML3, OS9, OTOF, P4HA1, P4HA2, PABPC1, PABPC3, PABPC4, PABPN1L, PCDH12, PDCD4, PDCD6IP, PDGFC, PDIA3, PDIA4, PDIA6,
PGLYRP1, PGLYRP2, PHACTR4, PIGT, PINK1, PLBD2, PLD3, PLG, PLOD1, PLOD3, PLXNB2, POFUT2, POGLUT2, POLR2A, PON1, PPIB, PPIC, PPP1R37, PRADC1, PRDX4, PRELP, PRKCSH, PRMT3, PROM1, PRPF8,
PSMB9, PTPRC, PTPRF, PUM1, PVALB, PYGB, PYGL, PYGM, QSOX1, QSOX2, RACGAP1, RAD23B, RASSF4, RBM28, RBP2, RBP7, RGS11, RHOT1, RIF1, RIN3, RNASE13, RNASE2, RNASE3, RNASE4, RNF139,
RNF17, RPL11, RPL12, RPL23A, RPL30, RPN1, RPS27, RREB1, RSBN1L, RTL9, RUFY1, SAA1, SAA2, SCIN, SEC14L2, SEC14L3, SELENOF, SEMA3E, SEMA3G, SEPTIN11, SEPTIN8, SERINC5, SERPINA1, SERPINA5, SERPINC1,
SERPIND1, SERPINF1, SERPINF2, SERPING1, SETD1B, SETDB2, SH3BP4, SH3GL2, SHANK2, SHBG, SHC1, SHROOM2, SHTN1, SIL1, SIPA1L1, SLC12A1, SLC12A2, SLC16A1, SLC1A2, SLC25A3, SLC25A31, SLC25A4, SLC25A5, SLC31A1, SLC4A2,
SLC6A14, SMPD1, SMTNL1, SNRPN, SNURF, SNX18, SOX1, SPCS3, SPOCK1, SRGAP3, SRPRA, SRPX, ST6GAL1, STAMBP, STAT1, STAT5A, STAT5B, STEAP4, SULT1C3, SULT1C4, SWAP70, SYNJ1, TAF4B, TANC2, TBC1D31,
TBC1D4, TCN2, TDRD9, TEC, TECPR2, TF, TGFB2, TGFBR3, THBS1, TIMP3, TLR4, TMSB10, TOM1, TOR3A, TPO, TPR, TPX2, TRIO, TRIP12, TSC2, TSPAN2, TSPOAP1, TTC7A, TTR, TXNDC5,
U2AF1L4, UBR2, UBR4, UGGT1, UNC13C, USP20, USP5, UXS1, VASP, VTN, VWA1, WDR1, WDR59, WDR70, XPO7, XYLT2, YBX1, YY1AP1, ZBTB18, ZMYND10, ZNF185

Gene list: PMC5517456-41598 2017 6288 MOESM2 ESM.xls-3-fold Up In colustrum-Supplementary Table S2 List Of Proteins That Are 3-Fold Enriched In Exosomes Isolated From 24 H Samples Compared To MM Sample
Study: PMC5517456
